# presumptive mesoderm

Organism: Danio rerio
Source: Alliance of Genome Resources curated wild-type expression
Aspect: zebrafish anatomy

Presumptive structure fated to become mesoderm. Determined by fate mapping.

Genes expressed here (46):
- dkk1b (dickkopf WNT signaling pathway inhibitor 1b): (Gastrula:75%-epiboly, RNA in situ) PMID:31786070; (Gastrula:90%-epiboly, RNA in situ) PMID:19169355; 4 more
- dld (deltaD): (Gastrula:90%-epiboly, RNA in situ) PMID:9425132
- tbxta (T-box transcription factor Ta): (Gastrula:Shield, RT-PCR) PMID:17980025; (Gastrula:75%-epiboly, RNA in situ) PMID:17412835; 26 more
- chrd (chordin): (Gastrula:Shield, RT-PCR) PMID:31291647; (Gastrula:Shield, RT-PCR) PMID:17980025; 9 more
- zeb2b (zinc finger E-box binding homeobox 2b): (Gastrula:Shield, RT-PCR) PMID:17980025
- gata5 (GATA binding protein 5): (Gastrula:Shield, RNA in situ) PMID:29162723; (Gastrula:Shield, RT-PCR) PMID:31291647
- osr1 (odd-skipped related transcription factor 1): (Gastrula:Shield, RNA in situ) PMID:18787069
- sox17 (SRY-box transcription factor 17): (Gastrula:Shield, RNA in situ) PMID:19761845
- slit3 (slit homolog 3 (Drosophila)): (Gastrula:Shield, RNA in situ) PMID:11161558
- ved (ventrally expressed dharma/bozozok antagonist): (Gastrula:Shield, RNA in situ) PMID:24918770
- myod1 (myogenic differentiation 1): (Gastrula:75%-epiboly, RNA in situ) PMID:18056260; (Gastrula:75%-epiboly, RNA in situ) PMID:17026981
- bhik (bhikhari): (Blastula:30%-epiboly, RNA in situ) PMID:20014342
- dact1 (dishevelled binding antagonist of beta catenin 1): (Gastrula:Shield, RNA in situ) PMID:15188426
- lmo4la (LIM domain only 4-like a): (Gastrula:Shield, RNA in situ) PMID:37510276
- foxd3 (forkhead box D3): (Blastula:30%-epiboly, RNA in situ) PMID:29180568
- gata2a (GATA binding protein 2a): (Gastrula:50%-epiboly, RNA in situ) PMID:34069776
- tbx6 (T-box transcription factor 6): (Gastrula:Shield, RNA in situ) PMID:20950598; (Gastrula:Shield, RNA in situ) PMID:27910850; 1 more
- spry4 (sprouty homolog 4 (Drosophila)): (Gastrula:Shield, RNA in situ) PMID:18701549
- mixl1 (Mix paired-like homeobox): (Gastrula:Shield, RT-PCR) PMID:31291647
- bmp4 (bone morphogenetic protein 4): (Gastrula:Shield, RNA in situ) PMID:17719025; (Gastrula:Shield, RNA in situ) PMID:18246063; 3 more
- rnd1b (Rho family GTPase 1b): (Blastula:30%-epiboly, RNA in situ) PMID:23922899
- otx2b (orthodenticle homeobox 2b): (Gastrula:Shield, RNA in situ) PMID:23554853
- hoxd4a (homeobox D4a): (Gastrula:Shield, RNA in situ) PMID:23554940
- snai1a (snail family zinc finger 1a): (Gastrula:Shield, RT-PCR) PMID:31291647
- gsc (goosecoid): (Gastrula:75%-epiboly, RNA in situ) PMID:22615492; (Gastrula:50%-epiboly, RNA in situ) PMID:17081734; 11 more
- pcdh8.1 (protocadherin 8, tandem duplication 1): (Gastrula:50%-epiboly, RNA in situ) PMID:17026981; (Gastrula:Shield, RNA in situ) PMID:39302832; 1 more
- cdx4 (caudal type homeobox 4): (Gastrula:Shield, RNA in situ) PMID:23554940; (Gastrula:Shield, RNA in situ) PMID:27910850
- fscn1a (fascin actin-bundling protein 1a): (Gastrula:Shield, RNA in situ) PMID:28778986
- dlc (deltaC): (Gastrula:50%-epiboly, RNA in situ) PMID:17702912; (Gastrula:Germ-ring, RNA in situ) PMID:17702912; 2 more
- zic2a (zic family member 2 (odd-paired homolog, Drosophila), a): (Gastrula:Shield, RNA in situ) PMID:18248235
- cxcl12b (C-X-C motif chemokine ligand 12b): (Gastrula:Shield, RNA in situ) PMID:18719251; (Gastrula:75%-epiboly, RNA in situ) PMID:18719251
- tbx16 (T-box transcription factor 16): (Blastula:30%-epiboly, RNA in situ) PMID:21756893; (Gastrula:Shield, RNA in situ) PMID:9693142; 4 more
- her1 (hairy-related 1): (Gastrula:50%-epiboly, RNA in situ) PMID:17702912; (Gastrula:Germ-ring, RNA in situ) PMID:17702912; 1 more
- mxtx2 (mix-type homeobox gene 2): (Gastrula:Shield, RNA in situ) PMID:32702011
- meis1b (Meis homeobox 1 b): (Gastrula:Shield, RNA in situ) PMID:23554940
- cxxc5a (CXXC finger protein 5a): (Blastula:30%-epiboly, RNA in situ) PMID:27077543
- her7 (hairy and enhancer of split related-7): (Gastrula:Germ-ring, RNA in situ) PMID:17702912; (Gastrula:Shield, RNA in situ) PMID:17702912; 3 more
- dhrs3a (dehydrogenase/reductase 3a): (Gastrula:Shield, RNA in situ) PMID:19874812
- drll.3 (draculin-like, tandem duplicate 3): (Gastrula:50%-epiboly, RNA in situ) PMID:25051985
- tbx16l (T-box transcription factor 16, like): (Gastrula:50%-epiboly, RNA in situ) PMID:16437115; (Blastula:Dome, RNA in situ) PMID:18514184; 3 more
- ventx (VENT homeobox): (Gastrula:Shield, RNA in situ) PMID:18025082
- eve1 (even-skipped-like1): (Gastrula:Shield, RNA in situ) PMID:28687631; (Gastrula:Shield, RNA in situ) PMID:19761845; 4 more
- noto (notochord homeobox): (Gastrula:50%-epiboly, RNA in situ) PMID:29215332; (Blastula:Sphere, RNA in situ) PMID:29215332; 5 more
- ndr2 (nodal-related 2): (Gastrula:Shield, RNA in situ) PMID:28778986
- drll.2 (draculin-like, tandem duplicate 2): (Gastrula:50%-epiboly, RNA in situ) PMID:25051985
- lft1 (lefty1): (Gastrula:Shield, RNA in situ) PMID:28687631; (Gastrula:Shield, RNA in situ) PMID:28887217

Further genes annotated to more specific terms (33):
- aldh1a2 (aldehyde dehydrogenase 1 family, member A2)
- alx1 (ALX homeobox 1)
- aplnrb (apelin receptor b)
- bmp2b (bone morphogenetic protein 2b)
- cbsb (cystathionine beta-synthase b)
- etv4 (ETS variant transcription factor 4)
- fgf17 (fibroblast growth factor 17)
- fgfr2 (fibroblast growth factor receptor 2)
- foxb1a (forkhead box B1a)
- foxc1a (forkhead box C1a)
- foxd5 (forkhead box D5)
- frzb (frizzled related protein)
- gli1 (GLI family zinc finger 1)
- has2 (hyaluronan synthase 2)
- hnf1ba (HNF1 homeobox Ba)
- hoxc4a (homeobox C4a)
- hoxc6a (homeobox C6a)
- hoxc8a (homeobox C8a)
- lbx2 (ladybird homeobox 2)
- mespaa (mesoderm posterior aa)
- mespba (mesoderm posterior ba)
- myf5 (myogenic factor 5)
- ndr1 (nodal-related 1)
- ripply1 (ripply transcriptional repressor 1)
- ripply2 (ripply transcriptional repressor 2)
- sesn1 (sestrin 1)
- shha (sonic hedgehog signaling molecule a)
- snai1b (snail family zinc finger 1b)
- tbx1 (T-box transcription factor 1)
- trim35-7 (tripartite motif containing 35-7)
- wif1 (wnt inhibitory factor 1)
- wnt8a (wingless-type MMTV integration site family, member 8a)
- wu:fq25c12

Identifier: ZFA:0001377
Parent terms: is a presumptive structure
Child terms with annotated genes: presumptive dorsal mesoderm (9); presumptive paraxial mesoderm (37); presumptive ventral mesoderm (5)
